# B cell, Blood, Bone cancer

Organism: Homo sapiens
Source: CellMarker 2.0
Tissue: Blood
Condition: Bone cancer

Marker genes (1):
- MS4A1 (membrane spanning 4-domains A1): reported as CD20; experiment (PMID 34614192)

Cell Ontology: CL:0000236
Papers: DNA methylation-based prognostic subtypes of chordoma tumors in tissue and plasma. Neuro-oncology 2021 (PMID 34614192)
